Transcription factor: CSRNP2 (cysteine and serine rich nuclear protein 2)
Species: Homo sapiens
Database: ChEA3 tissue library, colon
Content: genes co-expressed with the factor in samples of this tissue

Co-expressed genes (300):
CABLES2, HELQ, CHUK, SLU7, IWS1, QRICH1, LINC02693, PI4K2A, SHF, STAG3L1, ITGB1BP2, SKIC3, LIN37, HSPA13, C2orf42, AC009487.6, PDHX, RUFY1, CORO6, NKAPL, OSER1, ZNF324B, USP42, CEP20, CEP170P1,
UBE2F-SCLY, HPF1, AC138969.4, TPST1, ABHD5, CENPBD2P, CIMIP2B, H2BC20P, TENT4A, AASS, PAOX, MEX3B, ADRB2, VASN, SEMA6C, HAPLN2, NGF, ADHFE1, RP11-541E12.1, RFESD, SPMAP2L, ULBP2, KDM5B, NAP1L5, SUPT20HL2,
NECAP1, ZBTB46, RRAGC, RPL37AP1, EIF4BP9, CTD-2135J3.4, RNF10, UST, AC037459.4, APH1B, RP11-195F19.5, WDR86, KCTD7, TSSK6, STIMATE, C5orf34, WDR47, MTERF2, PROCA1, TEC, KANSL1L, HIGD2B, SH3BP5L, NHEJ1, ZFAND5,
PANK2, GDF11, ZBED8, ANKRD34A, RP11-89K11.1, SNAP47, FAR2P3, CTD-3092A11.1, ZNF528, FDXACB1, U91328.2, PNCK, SUFU, RP11-290H9.2, LATS2, FOXO3B, KHDRBS3, RP11-174O3.3, NLRP14, DUSP14, PARP16, SDAD1P1, IDI1, NTMT1, YPEL4,
RBM14-RBM4, PIP5K1A, OR2AD1P, EP400P1, PMS2P2, XPR1, MRFAP1, WDR26, DYNC1LI1, RMND5A, NUDT18, PARN, LIMS3, LAMP2, GPRASP2, ZNF143, RAP2CP1, NXF1, RAB34, HSPA12A, REEP1, PNPLA8, PREPL, PICALM, CEP19,
DEMA1, PNMA1, TMEM256-PLSCR3, RPL35A, SPATA31H1, RP11-97C18.1, EIF3FP3, GADD45B, FRG2C, BBS12, SPPL3, SIRT1, SYNGAP1, WDR83, AKAP8L, RNF185, RPL5, KCTD10, SPATA7, RIBC2, ARHGEF17, RP1-313L4.4, ZDHHC17, SH3BGR, RNF13,
DNAJB4, MAPRE1, RP11-287D1.3, ABHD17AP6, ILRUN, PITRM1, CORO1C, COL8A2, BTRC, SFXN3, ADRA1D, MEX3C, C16orf86, PTPRM, MAP2K1, CLASP1, ZBTB43, MTCO2P32, RP11-211N8.3, SNX25, IFFO2, ATG101, COQ10B, RP11-542C16.2, MAPK8,
ZKSCAN2, RNFT1, KLHL29, DIABLO, C8orf58, SPIRE1, KLHDC2, MAP1LC3B, RP11-846F4.6, FBF1, ATP6V1H, RND3, PCDHGC4, TENT5B, WDR44, RADIL, TOMM20, NRBP1, CLTCL1, MTMR12, RAB3A, KDM3A, ACLY, TPD52L2, TNFRSF10B,
CTIF, ULK1, PDIA3P1, PMEL, MED20, PPP1R3F, LRRC8A, SARS1, DEAF1, BRSK2, HBEGF, CRAMP1, MADD, RTN3, STRAP, WDR74, SDR42E2, LYSMD4, HABP4, SLC12A4, CCDC8, CETN4P, RP11-209A2.1, KCNAB3, KLHL11,
MDGA1, AHRR, TGDS, NOMO1, ING1, PELI2, KLF15, FASTKD5, AFF4, ZNF184, CAVIN1, SMG8, MATN3, ZBED8L, ADK, ACSL3, RANBP9, RHBDD1, NAP1L1P1, TTC1, RND1, CACNA1G, RBBP7, LAMC1, G3BP2,
FRS2, SLC25A44, CCDC163, ZNF570, HOXA2, TBC1D20, SOX13, NSMCE3, CHD8, CNN3, RNMT, STYXL1, SNX16, SLC41A1, BPNT2, NEU1, DUSP10, RBBP6, SEPTIN10, C2CD2, KBTBD2, HSPB7, TNKS2, HSPB6, BNIP3,
PEX19, PCYOX1, TMEM200B, DBP, TMEM245, STX6, CAMSAP2, SERPINI1, DENND6A, NCKAP5L, FLRT3, PTMS, SYN3, SLC25A41, SAR1AP1, AC125232.1, TXNL1, HNRNPA1P36, PAFAH1B1, KLHL41, KPNA4, FHL5, RP11-197B12.1, USP32, SAR1A
